# death receptor binding

Organism: Bos taurus
Source: Gene Ontology annotations
Aspect: molecular function
Evidence codes: IBA biological aspect of ancestor; IEA electronic annotation; ISS sequence or structural similarity

Binding to a member of the death receptor (DR) family. The DR family falls within the tumor necrosis factor receptor superfamily and is characterized by a cytoplasmic region of ~80 residues termed the death domain (DD).

Genes annotated directly (4):
- EDA (ectodysplasin A): enables, ISS
- FADD (Fas associated via death domain): enables, IBA
- NOL3 (nucleolar protein 3): enables, IBA; IEA
- RIPK1 (receptor interacting serine/threonine kinase 1): enables, IEA

Identifier: GO:0005123
Parent terms: is a tumor necrosis factor receptor superfamily binding
